Organism: Mus musculus
Source: Mouse Genome Informatics, Mammalian Phenotype annotations of single-gene genotypes

Genes whose perturbation gives this phenotype (20):
- Adamts3 (ADAM metallopeptidase with thrombospondin type 1 motif 3): Adamts3<tm1b(KOMP)Wtsi>/Adamts3<tm1b(KOMP)Wtsi>
- Arl6 (ADP-ribosylation factor-like 6): Arl6<tm2Vcs>/Arl6<tm2Vcs> PMID:27170093
- Bmp7 (bone morphogenetic protein 7): Bmp7<Tg(BCL2)114Cro>/Bmp7<Tg(BCL2)114Cro> PMID:9013703; Bmp7<tm1Kry>/Bmp7<tm1Kry> PMID:7590255
- Bmper (BMP-binding endothelial regulator): Bmper<tm1Ysas>/Bmper<tm1Ysas> PMID:17035289; Bmper<tm2Ysas>/Bmper<tm2Ysas> PMID:17035289
- Brd2 (bromodomain containing 2): Brd2<em1(IMPC)Wtsi>/Brd2<em1(IMPC)Wtsi>
- Cdon (cell adhesion associated, oncogene regulated): Cdon<tm1Rsk>/Cdon<tm1Rsk> PMID:12620190; Cdon<tm2Rsk>/Cdon<tm2Rsk> PMID:12620190; Cdon<tm1Rsk>/Cdon<tm1Rsk> PMID:21183473
- Coro1c (coronin, actin binding protein 1C): Coro1c<tm1a(KOMP)Wtsi>/Coro1c<tm1a(KOMP)Wtsi>
- Dhx35 (DEAH-box helicase 35): Dhx35<tm1b(EUCOMM)Wtsi>/Dhx35<tm1b(EUCOMM)Wtsi>
- Gli3 (GLI-Kruppel family member GLI3): Gli3<tm1Urt>/Gli3<tm1Urt> PMID:11978771
- Gm5544 (predicted gene 5544): Gm5544<tm1a(KOMP)Wtsi>/Gm5544<tm1a(KOMP)Wtsi>
- Hmgxb3 (HMG box domain containing 3): Hmgxb3<tm1a(EUCOMM)Wtsi>/Hmgxb3<tm1a(EUCOMM)Wtsi>
- Morc2a (microrchidia 2A): Morc2a<em1(IMPC)Wtsi>/Morc2a<em1(IMPC)Wtsi>
- Nsun2 (NOL1/NOP2/Sun domain family member 2): Nsun2<tm1a(EUCOMM)Wtsi>/Nsun2<tm1a(EUCOMM)Wtsi>
- Otx2 (orthodenticle homeobox 2): Otx2<tm1Sia>/Otx2<+> PMID:7590242
- Pkdcc (protein kinase domain containing, cytoplasmic): Pkdcc<tm1Hssk>/Pkdcc<tm1Hssk> PMID:19097194
- Sh3pxd2a (SH3 and PX domains 2A): Sh3pxd2a<tm1b(EUCOMM)Wtsi>/Sh3pxd2a<tm1b(EUCOMM)Wtsi>
- Smg9 (SMG9 nonsense mediated mRNA decay factor): Smg9<tm1b(EUCOMM)Wtsi>/Smg9<tm1b(EUCOMM)Wtsi>
- Ssr2 (signal sequence receptor, beta): Ssr2<tm1b(EUCOMM)Wtsi>/Ssr2<tm1b(EUCOMM)Wtsi>
- Tcf7l2 (transcription factor 7 like 2, T cell specific, HMG box): Tcf7l2<tm1a(EUCOMM)Wtsi>/Tcf7l2<tm1a(EUCOMM)Wtsi>
- Tmem107 (transmembrane protein 107): Tmem107<schlei>/Tmem107<schlei> PMID:22698544

Phenotype: basisphenoid bone foramen
the presence of one or more holes in part of the base of the cranium between the basioccipital and the presphenoid, which usually ossifies separately in the embryo or in the young, and becomes a part of the sphenoid in the adult; in many animals it persists as a separate bone between the basioccipital bone and the presphenoidal bone
Identifier: MP:0004463
Synonyms: basisphenoid bone hole; hole in basisphenoid bone
Parent terms: is a abnormal basisphenoid bone morphology
